Organism: Rattus norvegicus
Source: Gene Ontology annotations
Aspect: biological process
Evidence codes: IDA direct assay; IMP mutant phenotype

Genes annotated directly (6):
- Abat (4-aminobutyrate aminotransferase): involved in, IMP PMID:7722510
- Gabbr1: involved in, IMP PMID:14654095
- Hrh3 (histamine receptor H3): involved in, IMP PMID:17350613
- Htr1a (5-hydroxytryptamine receptor 1A): involved in, IMP PMID:30217553
- Htr1b (5-hydroxytryptamine receptor 1B): involved in, IDA PMID:30217553
- Htr6 (5-hydroxytryptamine receptor 6): involved in, IMP PMID:16987217

GO term: negative regulation of gamma-aminobutyric acid secretion
Any process that stops, prevents, or reduces the frequency, rate or extent of the regulated release of gamma-aminobutyric acid.
Identifier: GO:0014053
Synonyms: down regulation of gamma-aminobutyric acid secretion; down-regulation of gamma-aminobutyric acid secretion; downregulation of gamma-aminobutyric acid secretion; negative regulation of GABA secretion
Parent terms: is a regulation of gamma-aminobutyric acid secretion; is a negative regulation of organic acid transport; is a negative regulation of secretion; is a negative regulation of amino acid transport
Regulates: negatively regulates gamma-aminobutyric acid secretion
